Set: CTLA4 inhibitory signaling
Species: Homo sapiens
Database: Harmonizome dataset Reactome Pathways 2024
Link: https://reactome.org/PathwayBrowser/#/R-HSA-389513
Set type: pathway
Association: protein-pathway associations from curated pathways
Measurement: association by literature curation

Genes (21):
AKT3, PTPN11, AKT2, CD86, PPP2R1B, AKT1, PPP2R5A, CD80, LYN, PPP2R5D, PPP2R5E, LCK, PPP2R1A, YES1, CTLA4, SRC, PPP2CA, PPP2CB, PPP2R5B, FYN, PPP2R5C
